3-ketoacyl-CoA thiolase, mitochondrial (ACAA2)
Therapeutic Target Database, clinical trial target

Gene: ACAA2
Synonyms: Acetyl-CoA acetyltransferase; Acetyl-CoA acyltransferase; Acyl-CoA hydrolase, mitochondrial; Beta-ketothiolase; Mitochondrial 3-oxoacyl-CoA thiolase; T1
EC number: EC 2.3.1.16; EC 2.3.1.9; EC 3.1.2.-; EC 3.1.2.1; EC 3.1.2.2
Function: In the production of energy from fats, this is one of the enzymes that catalyzes the last step of the mitochondrial beta-oxidation pathway, an aerobic process breaking down fatty acids into acetyl-CoA (Probable). Using free coenzyme A/CoA, catalyzes the thiolytic cleavage of medium- to long-chain unbranched 3-oxoacyl-CoAs into acetyl-CoA and a fatty acyl-CoA shortened by two carbon atoms (Probable). Also catalyzes the condensation of two acetyl-CoA molecules into acetoacetyl-CoA and could be involved in the production of ketone bodies (Probable). Also displays hydrolase activity on various fatty acyl-CoAs (PubMed:25478839). Thereby, could be responsible for the production of acetate in a side reaction to beta-oxidation (Probable). Abolishes BNIP3-mediated apoptosis and mitochondrial damage (PubMed:18371312). {ECO:0000269|PubMed:18371312, ECO:0000269|PubMed:25478839, ECO:0000305|PubMed:25478839}.

Drugs by highest clinical status
Phase 2: IMB-101
